peptidyl-threonine phosphorylation
Sus scrofa, Gene Ontology annotations

The phosphorylation of peptidyl-threonine to form peptidyl-O-phospho-L-threonine.

Identifier: GO:0018107
Parent terms: is a protein phosphorylation
Aspect: biological process
Evidence codes: IDA direct assay

Genes annotated directly (1):
- FOXO1 (forkhead box O1): involved in, IDA PMID:24280217
